# regulation of cyclic nucleotide biosynthetic process

Organism: Homo sapiens
Source: Harmonizome dataset GO Biological Process Annotations 2015
Set type: biological process

Any process that modulates the frequency, rate or extent of the chemical reactions and pathways resulting in the formation of cyclic nucleotides. (Gene Ontology, GO_0030802)

Genes (132):
ABCA1, ACR, ADCY7, ADCYAP1, ADCYAP1R1, ADM, ADORA2A, ADORA2B, ADORA3, ADRA2A, ADRB1, ADRB2, ADRB3, AKAP12, AKAP5, AKAP6, APLP1, APOE, AVP, AVPR2, CALCA, CALCR, CALCRL, CAP1, CAP2,
CCR2, CHRM1, CHRM2, CHRM3, CHRM4, CHRM5, CRH, CRHR1, DRD1, DRD2, DRD3, DRD4, DRD5, EDN1, EDNRA, EDNRB, FSHR, GABBR1, GABBR2, GALR1, GALR2, GALR3, GCG, GHRH, GHRHR,
GIPR, GLP1R, GNAI2, GNAI3, GNAL, GNG7, GPER1, GPR161, GPR21, GPR52, GPR65, GPR87, GRM2, GRM3, GRM7, GRM8, GSK3A, GUCA1A, GUCA1B, GUCA1C, GUCA2A, GUCA2B, GUCY1A1, GUCY1A2, HRH1,
HRH2, HRH3, HRH4, HTR1B, HTR4, INSL3, LHCGR, LTB4R2, MC1R, MC2R, MC3R, MC4R, MC5R, MRAP, MRAP2, MTNR1A, NF1, NHERF4, NOS1, NOS2, NOS3, NPFFR2, NPPC, NPR1, NPR3,
NPY2R, NTRK1, NTRK2, OPRM1, OSTN, OXER1, P2RY11, P2RY13, PALM, PDE2A, PRKCA, PTGIR, PTH, PTHLH, PTK2B, RAF1, RAMP1, RAMP2, RCVRN, RLN2, RUNDC3A, RXFP2, TAAR1, TAAR2, TAAR5,
TAAR6, TAAR8, TIMP2, TSHR, UCN, VIP, VIPR2

Link: http://amigo.geneontology.org/amigo/term/GO:0030802
